Organism: Homo sapiens
Source: Harmonizome dataset Reactome Pathways 2014
Set type: pathway

Genes (22):
- GNAI1 (G protein subunit alpha i1)
- GNAI2 (G protein subunit alpha i2)
- GNAI3 (G protein subunit alpha i3)
- GNAT3 (G protein subunit alpha transducin 3)
- GNB1 (G protein subunit beta 1)
- GNB2 (G protein subunit beta 2)
- GNB3 (G protein subunit beta 3)
- GNB4 (G protein subunit beta 4)
- GNB5 (G protein subunit beta 5)
- GNG10 (G protein subunit gamma 10)
- GNG11 (G protein subunit gamma 11)
- GNG12 (G protein subunit gamma 12)
- GNG13 (G protein subunit gamma 13)
- GNG2 (G protein subunit gamma 2)
- GNG3 (G protein subunit gamma 3)
- GNG4 (G protein subunit gamma 4)
- GNG5 (G protein subunit gamma 5)
- GNG7 (G protein subunit gamma 7)
- GNG8 (G protein subunit gamma 8)
- GNGT1 (G protein subunit gamma transducin 1)
- GNGT2 (G protein subunit gamma transducin 2)
- P2RY12 (purinergic receptor P2Y12)

Gene list: ADP signalling through P2Y purinoceptor 12
Link: http://www.reactome.org/PathwayBrowser/#/R-HSA-392170
